Organism: Homo sapiens
Source: Enrichr library DisGeNET
Set type: genes associated with a disease
Resource: https://www.disgenet.org

Genes (11):
CDKN1C CILK1 CYP11A1 LMNA MKS1 NR0B1 PEX1 SIX3 TBX19 WASHC5 ZMPSTE24

Set: Adrenal hypoplasia
